Constrictive median neuropathy
Homo sapiens, DisGeNET, all sources

UMLS: C4023009
Class: Anatomical Abnormality

Score 0.1 to 0.3 (8):
ARSB, COL5A1, GNAS, GSN, IDUA, TTR, GNPTAB, SH3TC2
